Organism: Homo sapiens
Source: Harmonizome dataset Pathway Commons Protein-Protein Interactions
Set type: interacting protein
Association: protein-protein associations from low-throughput or high-throughput protein-protein interaction data
Measurement: association by data aggregation

Genes (1267):
TIA1, PSEN1, SPTAN1, VPS39, COPE, SSRP1, SMN2, SMC3, PGAM5, COG4, DDX55, SNRPA, RHOG, SGK3, RAB9A, TCP1, SCYL1, GOPC, LUC7L3, RPS25, DRG1, ARID1A, TUBA1C, RAB5A, GPRC5A,
VPS33A, ZNF638, KIF5B, RAB25, COPS5, ANXA9, MYBBP1A, RBM10, MAVS, STAU1, NUCLEOLIN, NRG1, RNF17, DHX30, CDC42BPB, IPO7, BUB1, WRNIP1, ACAP2, KIF21A, DYNC1LI2, HDAC2, ANXA6, PRKAR2A, BRD8,
SART1, TNFAIP2, CDC20, DYNC1I2, IMP3, PTK2, RIN1, IRF9, CCNB1, RPL26, MPHOSPH10, INTS13, GNA11, RPL8, H3-3A, SCARB2, SKP1, MPP2, HNRNPA0, PDS5B, POP1, RPS26, AP2B1, WDR5, MAP2K2,
PPP1CA, LONP1, ZC3HAV1, HNRNPA2B1, SNRNP200, UBAP2L, FBL, PPP1R10, SEPTIN11, HSPB1, PCYOX1, EBNA1BP2, RPS6, HSP90AB1, EHD4, SRPK1, PDLIM7, GMPS, PECR, FN1, SND1, CDC27, HNRNPR, SRSF5, CLPB,
ARFGEF1, CUL3, H3C2, GOSR1, MTA2, GATAD2A, PHLDA3, MVB12A, DDX17, PDCD4, SYNCRIP, NXF1, DIS3, RTCB, SNAP29, PSPC1, NUP93, AP2A2, RPL23, RFC2, CSDE1, COPB1, AIMP1, NF2, P4HB,
SMARCC1, DDX46, ROCK1, RINT1, H1-4, BZW1, SH3GL2, SNX7, TBC1D15, HAUS1, SGPL1, H2BC12, SF3B1, SRSF1, DDX1, RPL22, SPC25, GTF3C2, NAPG, STX4, ATP6V1A, DOCK8, VPS45, SFI1, TUBB4B,
PUS7, G3BP2, CWC15, COPG2, TRAP1, ATIC, PARP1, VTA1, BMS1, LANCL1, EXOSC10, GPS2, EIF4A3, MTDH, CDC42, DOCK1, GSK3B, TJP2, USP10, UMPS, PLEKHA1, EHD1, TLN1, ADD3, CNOT10,
PRKAB1, WASHC5, TLN2, HNRNPAB, PUS1, SCAMP1, NUDC, NIPBL, RPS23, DAZAP1, GBA1, ARGLU1, POLR3E, DHX15, ZNF787, AP3M1, OXSR1, SYNJ2BP, BLOC1S4, BCLAF1, EXOC5, HSPA12A, PPP2R2A, RALB, GADD45GIP1,
SEC23A, BRD7, HGS, RBM12, SNX14, ILF2, BAZ1A, HSPA8, HNRNPD, CLCN7, MED12, SNAPIN, WDR33, POLR2C, NEDD1, EHMT1, ANXA11, WASH2P, RPS2, PBXIP1, MICU1, SETX, AP2A1, SACM1L, CLINT1,
RANBP2, HNRNPC, PDZD8, AP3D1, BTAF1, SHC1, WDFY1, TRIM25, ACTR2, CDK1, RPL24, LAMP2, ETV6, CPLX1, RAB1A, BID, EXOC2, AGK, SIN3A, MAD2L1, SCRIB, LAMP1, STX3, AP2M1, LSM3,
LSM14A, NUP155, YIF1A, GTPBP2, SCYL2, PLA2G4A, PSMC2, FGD3, CCAR1, EIF3L, DARS1, RPS3A, SEL1L, GAPVD1, TRRAP, PRMT1, DDX42, TFB2M, SLC25A5, NEK9, GULP1, TMEM214, PSAP, RPL17, TPX2,
RPL27A, ABT1, AHNAK, CPSF6, TNFAIP8, ROCK2, NSUN2, ERBB3, HIP1R, VPS18, EPPK1, WASHC4, RAB13, POLR3A, CPSF7, DBR1, DDX19B, H1-2, COPZ1, RFC1, ARFIP1, ADRM1, KNTC1, PLEK2, SNX2,
ATP6V1E1, IGF2BP3, HLA-B, GAPDH, TM9SF1, LUC7L2, MAPK13, RBM17, MAP4K4, LIMS1, TSLIG3B, RPS17, RPS8, PTBP1, TSG101, MTOR, SENP3, KLC4, RAB20, EML4, ZC3H15, SMC1A, GNB3, HAUS3, RPP30,
IMPDH2, HDLBP, INTS6, STAT5A, NF1, SRSF6, HS2ST1, HBS1L, EIF2S1, MED16, RPLP0, TOX4, SYMPK, FGD4, NUF2, MAPK14, HTT, RABL2A, EIF3B, BNIP1, EPB41L3, CHERP, RTRAF, ARRB1, ATP6V1B2,
SSB, SNF8, ANLN, GOLGA7, ZC3HC1, MAP2K4, XPO4, SRP14, HNRNPA1, HSP90AA1, RPS4Y1, NOC4L, CCT5, DMAP1, EIF3F, KIF2A, ELAVL1, NAA38, MAP7, RHOA, TTC19, DNAH1, FAF1, NIBAN2, INTS10,
HSPA6, CSE1L, CARD10, RSU1, DIAPH1, TOP1, RBBP4, GEMIN5, INTS14, SCAMP3, THAP1, ETF1, RNF130, RAB3GAP2, PCNT, PSMD12, SRSF4, IQGAP1, RAD50, MYOF, DGKQ, RPL13, PCBP2, HMGB1, ERCC6L,
DDX18, TRUB1, TRIP13, RPS6KB2, RPS14, CAB39, GNAQ, VAPB, ECT2, G3BP1, KIF4A, RPS24, NELFA, TANC2, RGS3, GOLPH3L, FANCI, CAPZA1, TUBGCP3, PSMD3, PSIP1, POLR2B, SSR1, SFT2D2, ZW10,
RPL23A, PRKDC, LARS1, PLRG1, BRIX1, DOP1B, PRKCI, TMED1, PRKAA1, PLOD1, STAG2, METTL1, RPS6KA1, RPS29, HUWE1, FLII, NFKB2, HAUS7, POLD1, ATG3, PSMC1, NONO, SRRT, POLDIP3, EEF1A1,
SNAP23, AFG2A, JAK1, ARF6, EHHADH, VAPA, PFKM, RAB2A, MED4, SNX9, NRAS, UBN1, HIP1, EIF4E, ERAL1, DNAJA1, GRB2, MDN1, AURKB, U2SURP, KPNA2, RUFY1, ANAPC2, NAT10, RAP1GDS1,
CPSF3, NCAPD2, RNMT, TMPO, CHD8, TRAPPC4, ATP6V1H, ARL6IP1, GBF1, PTPN6, NELFCD, H1-5, SCAF8, EXOSC6, DNM1L, NPM1, HMGB2, XRCC6, UBE2N, VPS52, PEG10, COPG1, MVP, HNRNPH1, NAAA,
ANAPC7, GNAS, RAB1B, SMARCC2, NARS1, SELENBP1, RNF32-DT, POP4, COG5, BLOC1S1, STARD7, CNOT3, ACTR1A, ABI1, RPL31, HIRA, YWHAE, MAGEE2, ARHGEF10L, CLASP2, SF3B3, CAPRIN1, CDK9, RPS6KA3, DDX41,
TUBG1, AP3S1, EIF4A2, HARS2, HSP90B1, RRP1B, TAF5L, CALR, GTF2B, IGF2BP2, ZFPL1, RHEB, GDI2, FNBP1L, COG3, EEF1E1, SIGMAR1, MAP4, PUF60, PSTPIP2, PIK3R4, NOLC1, CASK, SNX3, VPS36,
FIG4, NAGLU, HNRNPM, ERCC1, BIN1, LRRC40, SPATS2L, TRAPPC5, ERBIN, HIVEP1, CLN5, SMARCB1, ACTL6A, CCT3, TFPI, TBC1D10B, LMO7, GEMIN4, RFX5, SYK, RPP38, LRRC1, RPS3, YLPM1, TRMT112,
SMCHD1, PSMC3, WLS, PWP2, VAMP3, MAPK8, CLASP1, SRSF2, NOP56, DDX21, RALA, GCN1, PPP2R1B, GPKOW, CDC42BPG, KHSRP, TFAM, XPOT, MED12L, SMAD4, POLR2E, CDC5L, ME2, RPS9, RAB35,
GM2A, PPP2R1A, KARS1, LAS1L, RHOT1, GOLGB1, EPB41L2, CHP1, SCFD2, MON2, TMOD3, SNX1, VPS26A, EWSR1, USP7, DUS3L, SEH1L, GTF3C5, BYSL, ZBTB7C, APP, HNRNPDL, STX18, SEC61B, VPS35,
SMU1, STX17, GPS1, MOGS, KIF11, BRD4, RXRB, IPO9, SNRNP40, EIF3G, PIP4K2A, HEXIM1, SMARCD1, EIF3A, VAC14, HKDC1, PSMD11, CSNK2A2, OSBPL3, CCT2, ACLY, ERLIN2, E2F1, DDB1, LRWD1,
SNRPD3, GTF2E1, PRPF6, TUBGCP4, EXPH5, NACA, SMARCA5, SRSF11, CIRBP, ARFGEF2, GOSR2, HIC2, TBC1D17, ASPH, VASP, ECSIT, IK, DDX6, IPO5, ARHGEF1, HNRNPU, MELK, ARHGAP8, TAOK3, BAIAP2,
RAB43, ALYREF, VIM, PABPN1, PTBP3, RPN1, PSMC4, NCAPG, SMAD2, DTYMK, LRPPRC, MAPK1, PPFIA1, RPS13, TSLIG3A, POP5, STOML2, SEC24C, PELO, HNF4A, IRF5, HNRNPL, RPS6KA4, DDX39B, TRIM28,
RPS28, USE1, DYNC1H1, RPS6KA5, CWF19L1, SRRM1, RB1, MATR3, NCOR1, MAP2K7, ORC3, STAB1, SDF4, DCTN2, ATR, KDM1A, NARS2, MRM1, IARS1, ILK, SRSF7, PNN, KPNB1, PKN2, EIF4A1,
RCOR1, LIN7C, PLEC, SNRNP70, SNRPD2, RFC4, EXOC7, EIF4B, EGFR, RPL19, RFX1, OSBPL11, LRP1, RBBP7, RPL34, SPEN, CISD2, RHOF, SNX15, SEPTIN10, ELF2, AIMP2, SHROOM3, PDS5A, ARHGEF2,
API5, RPS15A, CDIPT, STAM, UBE2M, CAND1, ELP1, ARHGAP1, ANKFY1, NMT1, DHX16, STAT5B, BUB1B, SF3A1, PAK4, CTNNA1, QARS, NOP2, ORC2, RBM7, PSMD13, EPS8L2, TRMT2A, DHX9, PLIN3,
EIF2S2, NBN, ACOT9, PRCC, MRPS12, TSR1, MAD1L1, MAP2K3, ATP6V1C2, TAGLN2, TUBGCP2, MARS1, PLEKHF2, MTREX, DOCK5, SRP54, LSM2, MOSPD2, HDAC1, TJP1, VRK1, SNX8, SUPV3L1, NEK6, SEPTIN8,
RPL32, REPS1, HNRNPK, ARL15, VARS2, NUP107, LUC7L, CSNK2B, MTA3, UPF1, LSM1, AP1S1, XRCC5, U2AF2, ZC3H4, CUX1, AP3B1, RBM3, ERGIC2, LSM6, GTF2I, DTNBP1, ARL2, ATAD3A, SRPRA,
HMGB3, HNRNPA3, RMND1, DPY30, IST1, SNX13, RIC8A, ABCF1, VPS25, STEAP3, SMURF2, NME2, POLR1C, SUMO1, UPF2, WDFY3, ARFRP1, HDGF, RPL38, TRMT6, APPL2, SEC31A, RPL5, PITPNM1, ASCC3,
FASN, EIF3I, EXOC8, NOP9, HOOK2, GOLIM4, ATP6V1D, RHOT2, CSNK1D, DNM2, UBE2S, CTNND1, FXR1, HNRNPF, CHD1L, PHGDH, NACC1, UBC, MYO6, FHOD1, NAPA, CHMP6, SF3A3, TPR, ARAF,
DYNLL1, AP1B1, TXLNA, SNAPC4, PARVA, SMC2, RCC2, SF3B5, UBA5, PLK1, DHRS2, CDK5, CDC73, SH3GLB1, PPM1G, XPO7, CPSF1, BRD2, YEATS4, NCAPH, VPS33B, SSBP1, MARCKS, DDX19A, MSH6,
SNTB2, PES1, GRB7, INTS15, ESF1, SEPTIN7, TGFBRAP1, ARAP3, RBX1, HAX1, BCAP31, NELFB, NME1, ERGIC1, SEPTIN2, EIF4H, MAPK3, U2AF1, HARS1, RAB5B, KIF2C, PFKP, TTI1, FARP1, RCC1,
HADHB, DEPDC7, GSDME, SNX6, PTPN1, SMC4, USO1, TSN, EIF2S3, CPSF2, HSDL2, ANAPC1, TRIM21, TARS2, MCM3, NEU1, RPS11, ABR, SNX4, PACSIN2, EIF5B, GOLPH3, H4C6, COPB2, MRE11,
SF3A2, IGF2BP1, NDC80, SHD, TAOK1, EXOC4, CNOT1, TBC1D1, EIF2B4, EXOSC3, NCSTN, ENAH, RARS1, FERMT1, HELLS, RPS10, TAF15, GTPBP10, EIF2D, HSPA9, TRAPPC3, RRP12, RBM45, RBM4, HSPA5,
CCDC124, EXOSC4, ABCF3, H1-10, TBC1D4, PRP4K, SNX12, CUL1, ASF1A, CIB1, PTP4A1, UNC93B1, PRPF19, SMARCAD1, USP9X, C8orf33, GNL3, SNRPD1, ELMO3, GOLT1B, SCAMP2, POLR3D, RAB8A, SCAMP4, EMD,
INTS1, TWF1, FUBP1, EDC4, SEC61G, OSBPL8, SMARCE1, POLR3C, DIMT1, CCT4, SLC25A3, CKAP5, MCM5, SLC30A9, DDX54, SUPT16H, EIF3E, VPS51, TUBB, PGD, RBM42, SCAF4, EIF4G1, RBM14, RANGAP1,
RBBP5, XRN2, SEC61A1, CEP152, SH2D3A, EPHB2, BCAS2, SRP68, GALC, TIAL1, VPS28, TRMT1L, TBL1XR1, RFC5, POLRMT, PRPF8, PCBP1, PSMC5, OSBP, XPO5, PIK3R1, CLTA, RPL35A, LEMD3, TAP1,
CHCHD1, ANXA7, MAP1S, RPL35, ILF3, ZWILCH, GUF1, SRSF9, WDR36, MYH9, LSG1, NSF, GRWD1, SUGT1, MYO15B, MOB1B, EMG1, RPS7, ARL8B, TUBA4A, USP24, CNOT12, SRSF3, GEMIN6, EXOC3,
UCHL5, CDKN2AIP, YKT6, PITPNA, INTS8, UNC45A, SNX5, PRPF31, NSUN5, TAP2, PICK1, MAPKAPK2, CTSA, GRTP1, TELO2, LRBA, RSL1D1, CDK11A, PUM1, INTS3, TNPO1, TARDBP, RPL3, ARL5A, KNL1,
VPS29, CDC16, LMNA, TNK1, EFTUD2, AKAP8, SSUH2, KANSL1, HEXIM2, PSMD2, CDC23, PTK2B, STAT3, RAVER1, SUB1, SH3GLB2, SNRPE, EPRS1, DDX50, RFC3, EIF3D, RPS4X, DYNC1LI1, STX5, HNRNPLL,
LYN, LRRC47, RRAS2, FEN1, DHX38, MRTO4, RPA1, LSM7, CNP, ARCN1, UBL4A, EPB41L5, PTBP2, HOOK1, SNRPB2, RAB7A, PPM1D, STAT6, VPS37B, DDX47, THRAP3, RUVBL1, TRMT61A, SNX27, THUMPD1,
LRRC59, FASTKD2, SEC22B, PRPF3, CCT8, RPS18, APEX1, RAP1A, CHLSN, RBM39, USP39, MSH2, PICALM, ARHGAP18, EIF4G2, RAB21, ADNP, HLTF, EXOC1, CCT6A, TSC1, SNRPA1, DYNLRB1, URGCP, RAD18,
DKC1, SNRPC, ITPK1, MCM2, FANCD2, CAPG, PSMC6, MARK2, VPS16, ACTB, LARP1, RAB18, PARVB, CCT7, KLC2, STXBP2, RAP2B, RTCA, NUDT21, BUB3, ACSF2, STRAP, DDX39A, SERBP1, LAMTOR3,
SNW1, SH3BP1, PTPN9, STK38, HSPD1, SF3B2, EXOSC2, SEPTIN9, DDX5, RPS12, CSTF3, STK39, ATP6V0C, SLIRP, VPS11, TBC1D9B, DIDO1, SRP9, COPA, STXBP3, KHDRBS1, STAT1, RIF1, RAC1, FUS,
RAD21, RANBP1, RUVBL2, KLC1, SRP72, BLOC1S2, CALM1, FARSB, DNAJC9, EIF3C, WDR18, SPTBN1, NKIRAS2, PPT1, RRAS, SNX17, DUSP3, MACF1, SREK1, LENG9, PCTP, PRKAG1, ARHGAP17, PPM1B, RBMX,
STX7, CDC42SE2, DSP, PEG3, PHLDA2, STK24, EXOC6, CHEK1, SFPQ, RALY, STX12, UHRF1, DDX3X, ARHGEF26, PMF1, PSMD1, RACGAP1

Gene list: GTPBP1
GTP binding protein 1. This gene is upregulated by interferon-gamma and encodes a protein that is a member of the AGP11/GTPBP1 family of GTP-binding proteins. A structurally similar protein has been found in mouse, where disruption of the gene for that protein had no observable phenotype. [provided by RefSeq, Jul 2008] (NCBI Entrez Gene Database, 9567)
Link: http://www.ncbi.nlm.nih.gov/gene/9567
